GO term: synaptic transmission, dopaminergic
Species: Danio rerio
Database: Gene Ontology annotations
Description: The vesicular release of dopamine. from a presynapse, across a chemical synapse, the subsequent activation of dopamine receptors at the postsynapse of a target cell (neuron, muscle, or secretory cell) and the effects of this activation on the postsynaptic membrane potential and ionic composition of the postsynaptic cytosol. This process encompasses both spontaneous and evoked release of neurotransmitter and all parts of synaptic vesicle exocytosis. Evoked transmission starts with the arrival of an action potential at the presynapse.
Identifier: GO:0001963
Synonyms: dopaminergic synaptic transmission
Parent terms: is a chemical synaptic transmission
Child terms with annotated genes: dopamine uptake involved in synaptic transmission (1)
Aspect: biological process
Evidence codes: IBA biological aspect of ancestor; IEA electronic annotation

Genes annotated directly (1):
- th2 (tyrosine hydroxylase 2): involved in, IBA

Genes annotated directly: involved in, IEA (8):
drd7, drd4-rs, drd5a, drd1a, drd2l, drd4a, drd3, drd5b

Further genes annotated to more specific terms (1):
- slc6a2 (solute carrier family 6 member 2)
